neurotransmitter binding (GO:0042165)
Mus musculus, miEAA, GO Annotations indirect mature

microRNAs (20):
mmu-miR-223-3p, mmu-miR-19b-3p, mmu-miR-466i-3p, mmu-miR-9-5p, mmu-miR-301b-3p, mmu-miR-136-5p, mmu-miR-26a-5p, mmu-miR-451a, mmu-miR-329-3p, mmu-miR-34b-5p, mmu-miR-362-3p, mmu-miR-24-3p, mmu-miR-339-5p, mmu-miR-216a-5p, mmu-miR-181a-5p, mmu-miR-216b-5p, mmu-miR-541-5p, mmu-miR-15a-5p, mmu-miR-204-5p, mmu-miR-760-5p
